# ERG-21242973-JURKAT-HUMAN

Organism: Homo sapiens
Source: Harmonizome dataset ChEA Transcription Factor Binding Site Profiles
Set type: transcription factor binding site profile
Association: gene-transcription factor binding site profile associations from low-throughput or high-throughput transcription factor functional studies
Measurement: association by data aggregation

Genes (315):
NAMPT, PRIMA1, AK3, LAMP1, SLC12A9, PCDHGB4, HDAC4, PRSS3, RHPN1, KCNQ5, TMEM200B, ANKRD39, VSTM2L, SLC4A11, SBNO2, ACTN2, EPO, OSBPL10, CNTFR, LHX3, HBA2, RUSC1, CAMK2N1, CDH24, NUCLEOLIN,
GATA4, BIN1, MST1, CPTP, FBXO16, IL12A, FGF2, BRD9, CRMA, PDF, NSMF, ATAD2, CYB5A, RBM38, MOCOS, PCDHB13, KCNJ4, ACAP3, CCND1, STK11, PURB, TRIM36, LHFPL3, SMC5, UAP1L1,
NR6A1, MYOD1, CNMD, IGF2BP1, PCDHB8, GRIN2C, LSMEM2, UPB1, MSX1, ADRA1A, NDRG1, LRATD1, ULBP1, FZD7, OBP2A, TPSG1, TBX1, ZNF804B, MIR1915HG, MAFG, EN1, PXMP2, SSBP4, POLR2J, CHST2,
ANO5, KIF26A, PCDHB10, LHX2, NPBWR1, OLIG2, ADGRA3, PENK, SAMD11, ZNF185, SNX14, HPDL, LRAT, MYORG, ELOVL2, DOK6, TOM1L2, RECQL4, KLHL40, GP1BB, ECEL1P2, TOX2, FSTL3, RAB11FIP4, TMPRSS2,
SUSD4, DNAJB6, PIWIL1, IRS1, SLC27A3, ZNF141, GCC1, L1TD1, ADRA2B, OGFOD2, PCSK6, WNT11, NRN1, BATF3, DEGS2, PCDHA1, RABL6, PKP4, SVOPL, GPR31, ATP6AP1, NRBP2, PRDM12, AHRR, NPNT,
NID2, CDK9, MAB21L2, NEUROG1, WNT9A, SLC25A21, SRSF8, LRRC4, RBM46, PRDM14, GALNT16, PTPRG, FEV, GPR6, ALX1, RFX4, CAMKV, ASB6, MAOA, NDUFA13, PTGER2, SLBP, RBPJL, CELSR2, SCNN1B,
NXPH1, GRPEL1, MERTK, EN2, TFAP2C, DUSP5P1, TNFRSF25, ARHGDIA, DIO3, STK25, HK2, ICAM4, EDIL3, C8G, DUSP7, KLHL34, CDH1, UBAC2, OBSCN-AS1, SOX3, PCSK9, HSF1, LOC388022, LRP8, PCDHGA4,
SLC33A2, NDUFAF3, IRX2-DT, PTGDR, CTSL, HBM, STAT5A, CDKN1C, PGM5, CD14, LRFN5, GALR2, CBLN1, JRK, LTBR, EYA4, PITPNM3, NEUROD1, MT1M, PODXL, ZIC4, R3HDM4, MICA, CYRIA, FZD5,
GRIK3, ESRP2, PTGIS, PHOX2B, STAB1, AMIGO3, TRIM47, SP8, WNT2, DCAF12L1, ELFN2, VAT1, TBX2, AQP12A, IRX3, RBP1, GSX2, KCNA1, NCAPH2, FZD8, SLC35D3, BARHL2, LMCD1, CD7, TMEM179,
SSTR5, SH3BP2, CLDN7, GJB2, MSC, ARRB1, DUSP4, ZNF697, RPL22, TBKBP1, TP73, MUC17, HTRA4, SOX11, SDF4, NOC2L, RASSF1, MFSD11, SYT6, CADM3, DRD4, CDC37, TTLL4, TWIST1, LOC400707,
FAM43A, TACSTD2, FRG1, NTRK2, LMX1B, KIFC2, GPRC5C, ERBB4, DNASE1L2, PTGER3, MSLNL, NPR1, NPR3, ITPKB, TINAGL1, ORMDL3, MAF1, CSMD1, PIGY, ACP1, MNMIP1, SALL1, DERL3, FAM43B, HS6ST1,
WNK2, SOX21, SLC30A2, ST6GALNAC5, TRADD, UPP1, EMX1, GABRQ, UBP1, KIF26B, CDC42EP3, FGFRL1, KY, SYTL1, F13A1, RXRA, TBX4, RIPPLY3, CELSR3, BMP3, LHX1, ERICH1, BOLL, RNF208, CYP26B1,
CALCB, TSPAN2, STC2, MYRIP, CNIH3, ELL3, GFI1, CDC50B, CPSF1, ACYP1, GULP1, KCND3, MICALL2, COL7A1, TIMM9

Study: PMID:21242973
